Organism: Homo sapiens
Source: miEAA, miRTarBase mature

microRNAs (4):
- hsa-miR-34a-5p
- hsa-miR-106b-3p
- hsa-miR-155-5p
- hsa-miR-760

microRNA set: CORO1B
